# alar part of peduncular hypothalamus

Organism: Mus musculus
Source: Enrichr library Allen Brain Atlas
Set type: genes expressed above or below the brain average in a brain structure
Resource: http://www.brain-map.org/

Up-regulated or higher (301):
Aamp, Abca9, Acadsb, Acer3, Adamts13, Adgrg1, Adra2a, Akr1b10, Alk, Amhr2, Amigo2, Amy2b, Ankrd2, Ankrd22, Ap4m1, Hap1, Arhgap36, Arl10, Arl6, Asb4, Ascl1, Ate1, Atp13a4, Avp, B3galnt1,
Baiap3, Bex4, Bmper, C12ORF10, C14ORF39, C16ORF52, C6ORF15, C6ORF201, Calb2, Calcr, Camsap1, Cartpt, Cbx7, Ccdc180, Ccdc78, Ccl24, Cd200, Cd200r1, Cd44, Cd5, Cd81, Cd99l2, Cdc42ep2, Cdh23, Cdh4,
Cdkn2c, Chrm5, Clca2, Cldnd2, Clec1b, Cnot10, Cog2, Col22a1, Colec11, Coq8b, Cpa3, Cpne2, Cpne7, Csrp1, Ctxn2, Cwc15, Daam1, Ddah1, Ddx39b, Dhx30, Dlk1, Dpt, Dync2h1, Ece2, Ecel1,
Eef1b2, Eef1g, Eef2kmt, Efcab9, Ehf, Eif3m, Epm2aip1, Epo, Erp29, Esr1, Esr2, Esyt3, Fah, Fam20b, Fam53a, Fbxo10, Fbxo17, Fezf1, Fhl1, Fign, Foxr1, Frmd8, Frmpd2, Fubp1, Fxyd6,
Gabrg1, Gabrp, Gabrq, Gad1, Gad2, Gal, Galnt5, Galr1, Get1, Gli3, Glp1r, Glra3, Gnai2, Gpc3, Gpld1, Gpr101, Gpr17, Gpr50, Gps1, Gpx1, Gpx3, Gramd1a, Grb10, Greb1, Grik1,
Ngb, Hc, Hcrt, Hdac7, Hnf4g, Htra4, Hydin, Igf2, Igfals, Il27ra, Il36g, Isl1, Itgb6, Itih3, Kcnj13, Klhl25, Kprp, Krt16, Krt8, Ldoc1, Lgals2, Limk1, Lmbr1, Lrat, Lrrc36,
Ly6h, Ly96, Lyzl4, Magel2, Map3k15, Mapk15, Marchf3, Matn4, Med29, Mesd, Mtif2, Mttp, Mybph, Nags, Napepld, Ncam1, Nenf, Nid2, Nkain2, Nnat, Npy2r, Nr5a1, Nrp1, Nrsn2, Nubpl,
Nucb2, Olig1, Opalin, Or10v1, Or4k5, Otop3, Otp, Oxt, P3h3, Pafah1b2, Parp8, Pax6, Pcdh17, Pcdh8, Pcsk1, Pdgfra, Peg10, Pgrmc1, Plagl1, Plec, Plekhb1, Plekhg1, Pmch, Pnck, Pnoc,
Podxl2, Poldip3, Prc1, Prlr, Prmt2, Prpsap2, Prr12, Prrt4, Rab24, Rab27a, Rab27b, Rab9b, Rasl12, Rbbp6, Rbbp9, Rcn1, Resp18, Retreg1, Rfc5, Rfx4, Rhbdd2, Rnase13, Rnf180, Rnpc3, Rpl11,
Rpn2, Rps12, Rps15, Rps21, Rps3, Rxfp3, S100g, Samd5, Scg2, Scn5a, Selp, Shisa2, Slc11a1, Slc12a4, Slc1a4, Slc22a15, SLC22A24, Slc6a11, Snrnp70, Sox18, Spef2, Spint2, Sst, Svopl, Sycp1,
Sypl2, Syt6, Tac2, Tacr3, Tecta, Tent5a, Tfap2e, Tfr2, Th, Thbs3, Tiprl, Tlr9, Tmbim6, Tmeff2, Tmem176a, Tmem176b, Tmem183a, Tmx1, Trh, Trhr, Tro, Trp73, Trpm1, Tspan2, Tspan33,
Ttll8, Txndc5, Ube2h, Ucn3, Ufsp1, Unc5d, Usp11, Vangl1, Vash2, Vat1, Vat1l, Vmo1, Vps11, Vwde, Wdr6, Wfdc5, Wnt3a, Wsb1, Xpo1, Zbtb5, Zcchc12, Zdbf2, ZNF483, ZNF519, Zswim1,
Zxdc

Down-regulated or lower (300):
Prdm2 Osm Scarf2 Eif2b4 Vrtn Wtap Polh Prickle3 Tyw3 Cuedc1 Alg1 CCL13 Pou2f3 Stk40 Pxmp4 Spry4 Fsip2 Cd72 Atad2b Dhps Tgif1 Pacsin3 Arid5a Gml Msh6
Ppp4r3b Tlk2 Impdh1 Rtn4ip1 Stx6 Sfrp1 Hecw2 Ppp1r3d Ubxn11 Mtus2 Intu Tubd1 Kcnh7 A2ml1 Msl1 Zbtb8os Rem1 Sucnr1 Pcbd2 Oxa1l Rnf222 Gpr75 Tmem44 Cnot4 Ascc1
Bin3 Tbx21 C2ORF76 Kyat3 Tnfsf13 Ca5b Ddx49 Trmt61a Timd4 Trim16 Wasf3 Lzts1 Abcd4 Yipf2 Gfod1 Vps18 Susd2 Sun2 Selenoi Hat1 Metap1 Gimap4 Zfp354b Traf2 Gabpa
Itga9 Ube2d1 Cngb3 Septin5 Gpr18 Xtbd1 Ncf4 Nr1h2 Usp53 Helt Arhgap15 Il21r Exoc5 Vps25 Slc12a6 Zmat3 Setd7 Yes1 Atg12 Golph3 Myb LOC101928991 Sgpl1 Snx17 Clec16a
Szt2 Gata6 Fpgt Pou3f4 Zbtb7a Brd7 MAGEA11 Rnf168 Utp3 Mbd4 Pitrm1 Ulk1 Rasgef1c Shpk Pitpnm3 Spaca7 Casp2 Arhgef2 Erf Taf1d Pram1 Apobr Meox1 Cxcr2 Nadk
Hoxa2 ZNF274 Mall Dennd3 Atp7b Trim10 Dpp3 Rgs18 Lrrc52 Stard10 Prkca Fbxo27 Rxylt1 Rnaseh1 Shisal2b Abca6 Tmem231 Sh3pxd2a Tbc1d23 Asb5 Ubash3a Dgke Rabgap1 Syn3 Utp25
Zfp367 Tubgcp4 Hoxb2 Gnb1l Mapkapk3 Dnase1l1 C17ORF96 P2rx4 Etfb Ccdc28b C3ORF58 Sack1h CYP4F8 Pih1d1 Pex26 Zfp511 Grm2 Ing3 Mbd2 Pcgf3 Dbp Tas2r138 Garin5a Rasa2 Etfa
Tubgcp6 Pcyt1a ZNF780B Rhbdf2 Gfral Myc CCL3L3 St3gal3 Fundc1 Dvl3 Mrps28 Bicdl1 Tlr5 Rara Olig3 Vax2 Gatad2a Lamtor3 Glt1d1 Spry1 Clec11a Pygo2 Dscam Bdp1 Mxd1
Mrpl34 Slc22a2 Dnd1 Glcci1 Col5a3 Rnf19b C20ORF196 Cacnb4 Mex3d Rgs19 Tmem33 Mrtfa Serf2 Hlf Slc10a3 Minpp1 Kdm5c Atrip Cdh7 Drc7 C5ORF63 Yars2 Rpa2 ZNF566 Tomm22
Lrrc34 Atg16l1 Vps13a Fbxo33 Mccc1 Elac2 Gpcpd1 Med1 Drc2 Saxo1 Chst4 Bmal1 KIAA0196 Zfp146 Acat2 Lrrfip1 Nom1 Rbm15 Nudt16l1 Rhoa Cldn9 Gpr180 Rnf213 Spaca3 Eif3k
Farsa Tapt1 Slc38a12 Dusp12 Ptk7 Thap1 Nfam1 Agap1 Lemd3 Egr2 Cep164 Ccr6 Nr1d1 Brsk2 Rtl4 Tank Ehmt2 Klhl32 Kdm4c Trim28 Zik1 Tle2 Mapk13 Slc7a13 Gcnt2
Cd3g Fstl3 Phf7 Dbt Gata3 Irx2 Asap1 Hdhd3 Filip1 Sec24a C4ORF51 CALML5 Cdkn1a Pcdhb5 Slc25a40 Dedd2 Rad1 B3gnt7 Adamts6 Catsper1 Smad1 Ppm1j Ppargc1b Psmf1 AKR1C3
